Pathway: Regulation of TP53 Expression
Species: Rattus norvegicus
Database: Reactome, Enrichment Map gene sets
Identifier: R-RNO-6804754.1
Note: members projected from human orthologs

Genes (1):
Tp53
